Gene set: mmu-miR-331-5p
Species: Mus musculus
Database: Enrichr library TargetScan microRNA 2017
Set type: predicted targets of a microRNA
Resource: http://www.targetscan.org/

Genes (1213):
Stc2 C8ORF34 Fgl2 Trarg1 Thap6 Primpol Snx6 Mfap5 Crispld1 Plekhh1 Efcab5 Vangl1 Nfkbiz Snx18 Prpf38a St3gal1 Adm2 Ptger4 Tbc1d8b Inava Taf4b Ppm1a Srsf6 C10ORF55 Rock2
Uchl5 Mcur1 Mecp2 Mlec Rbbp9 Creb1 Adck5 Ptn Bltp3b Cd84 Zbtb1 Kcnip4 Psma2 Sepsecs C2cd4c Fgfr2 Capn7 Enc1 Btbd3 Nln Fos Ube2q1 Isca1 Dmd Gpr171
Abr Ptf1a Sphkap Ddx46 Srsf12 Clcn5 Esf1 Efna5 Zscan26 Ccdc50 Trp53inp1 Map3k7 Sorbs2 Tmem132b Stra6 Fkbp9 Dvl3 Jade1 Pcsk5 Slc44a5 Nr5a2 Atad2b Ric1 Fzd6 Ccdc86
KIAA0040 Lrp6 Pgm2 Matn3 Klhl32 Gatm Ppef1 Kitl Dido1 Bcat1 Gpr146 Caln1 Clmp Slc9a4 Asap2 Timp4 Tmem192 Epn3 Ptprb Eln Zic1 Bccip Chd6 Ccdc141 Ptgs1
Hoxc8 Dgkz Nedd1 Uqcc1 Foxred1 Rab3gap2 Fgf12 Ptar1 Tbx5 Zzz3 Slc49a4 Crnkl1 Ero1b Rmdn1 Efcab14 Hlf Pan3 Tmtc2 Slamf7 Sirt1 Tmem117 Ahctf1 Samd8 Ubxn2a Ndnf
Prpf40a Ankrd2 Ccdc85a Arel1 Slc7a1 Slc7a3 Ank Trpm6 Vgll1 Smad5 Nhsl1 Pex16 Fgfbp3 Tmc2 ALPP Agtr2 Ccdc30 Prkd3 Sned1 Scai Trim33 Mip Ap3m1 Arhgef2 Pou4f1 Tenm1
Ccnd2 Ufm1 Cemip Mb21d2 Tmed7 Igdcc4 Ets2 Nrip1 Slc1a3 Runx2 Cttnbp2 Tet2 Lasp1 Pde10a Fam131b CHMP4A Ldb1 Prkg1 C5ORF30 Nfyb Gnpda2 Uba5 Tmem9b Gpr107 Zc3h12c
Ccdc82 Meioc Rgs6 Sirt2 Atg5 Atxn1l Arhgap44 Luc7l3 Hbegf Fam135a Sh3bgrl2 Emb Errfi1 KIAA1147 Rnf217 Taok3 Pdgfa Arpp19 Dpyd Ctxn2 Bhlhe41 Zmym3 Ltn1 Mbp Btf3
Mccc2 Dcp1a Mims2 Akap6 Tgoln2 Brwd3 Olig3 Cyp1b1 Bcl11b Chia1 Rhog Ccdc89 Fut9 Srgn Fam107a Trpc6 Megf10 Rab27b E2f4 Tnfsf4 Reg3g Rab11fip1 Sertad2 Slc38a1 DAZ3
Xpr1 Lrrc34 Stard8 Ednrb Dld Fdft1 Rab2b Ankrd13a Kdelr3 Sgcb Ncmap Smpdl3a Tmem69 Zkscan3 Sostdc1 Mlh3 Kcnn3 Or10w1 Cpsf2 Anapc7 Ipo7 Rab1b Insig1 Erbb4 Ntm
Kcnq5 Msrb3 Mcfd2 Glg1 Rev1 Msl1 Cldn12 Eif3l Rai2 Synj2bp Mef2d G3bp2 Myct1 Hgsnat Tasor2 Mageb2 Pabir2 Ibtk Mmaa Btla Rnf213 Epha5 Homer1 Irf2 Vapb
Rbm41 Marchf1 Pwwp2a Cd40 Batf3 Wbp4 Opa1 Rab27a Slc31a1 Ssr3 Mafk Angpt2 Dock8 Ddah1 Kbtbd3 Maoa Trim2 Cops8 Cdc73 Cep85l C18ORF25 Dhx8 Ndst1 Celf1 Mrpl35
Zc2hc1c Sec24d Svip Ccnjl Mrps35 Csrnp3 Spryd4 Dab1 Mdfic Pdlim5 Dag1 Rtl6 TP53BP2 Plekha8 Nup54 Cnr1 Tle4 Plekhm1 Creld2 ZNF275 Ptgr3 Desi2 Cd274 Zdhhc20 Ccdc172
Ankrd44 Eif4enif1 Kpna3 Sel1l CCL21 Cc2d1b Zmym2 Utp3 Rab2a Hlx Glod5 Slc46a3 Slc13a5 Fnbp1 Ambra1 Bbx Nt5dc1 Slc4a1 Kctd9 Lsm6 Mbd2 Rab33a Synj1 Nras Setd7
Mpzl2 Pafah1b2 Trim13 Ahrr Rims3 Dsc1 Cox15 Otud7b Lipt2 St14 Rab8b Kcnma1 Lgr4 Ubl3 Zfp148 Mybl1 Crebzf Phtf2 Fam169a Prkce Kcnk2 Ctdspl2 PQLC2L T Ptprd
Arhgap26 Ctps2 G2e3 Urb2 Srsf1 Adarb2 Taok1 S100pbp Usp51 Alx4 Cdkl4 Mpp7 Dock3 Dcaf10 Hapln4 Tnrc6c CYP2B6 Ppp1r3a Thnsl1 Atp8a1 Tmtc3 Moxd1 Phc3 Nup50 Lpar4
Bmpr2 Tnni1 Foxq1 Zdhhc21 Sgms1 Kcnt2 Asgr1 Lysmd3 Onecut2 Ypel2 Kifbp Mettl21a Cep350 Mib1 Slit1 Pde5a U2surp Dmtn Carns1 Mef2c Ube2v1 Helz2 Ms4a1 Slitrk4 Wls
Zswim5 Clec4d Trpc4 Htr1f Yipf4 Lxn C3ORF70 Scml2 Ano7 Zbtb8b Csn1s1 Rpgrip1l Arhgef18 Cd5 Adcy1 KIAA1107 Kctd4 Fgg Ube2o Ndrg4 Glce Pmp22 Col19a1 Syt1 Casc3
Kidins220 Itgb8 Camk4 C11ORF87 Cav2 Zdbf2 Sh3tc2 Bcl7a Pou2f3 Rab39b Ppp2r1b Fhip1a Adig Vgll3 Awat2 Pknox2 Chd7 Il12b Pclaf Polr1f Six1 Gfod1 Wdfy3 Acaca Nfatc3
Exosc8 ADSS Polr3b Enpp6 Cdk8 Agps Slc39a1 DAZ4 TP63 Rapgef5 ZBED8 Emcn Stom Ino80d Ccdc34 Traf6 Abca1 Tdg Lrrc31 Slc60a1 Sftpa1 Shoc2 Pdgfra Slc5a1 Lrrc14
Zxdc Slc24a2 Acap2 Grsf1 Slain2 Prkag2 Fbxo46 Nus1 Ankrd22 CYHR1 Col23a1 Zdhhc15 Hnf4g Rfesd Gngt2 Cd276 Nt5dc3 Ranbp9 Angel1 Dnai4 Kansl1l C6ORF120 Yipf6 Kalrn Eya2
Fam81a Vwa1 Trps1 Rnls Ndp Hspa13 Dph6 Bmpr1a Tmem26 Cfap69 Snap91 Slc44a2 Ankrd12 Sgcd Ddx52 Frmpd4 Cherp Nanp Zfp518a Nkain2 Bbip1 Arhgap31 Rab6b Nrxn1 Slc26a5
Jakmip2 Ist1 DEPDC4 Nhs Pip4p2 Sfxn5 LINC00598 Senp8 Polr3d Eif2s1 Faf2 Mucl3 Nags Kif2c Ptp4a1 Hhla1 Armc1 Mynn Apool Ktn1 Adamts8 Fasl Rhoa Cda Ednra
Dcun1d5 Tgfbr1 Cd47 Ercc6l Rbm25 Slc25a36 Cxcl1 Slc22a15 Dlgap2 Tbl1xr1 Ppil1 Cptp Gpbp1 Recql5 Gas2 Itpr1 Zic3 Arhgap35 Spg7 Adipor2 Atg7 C18ORF54 Mcts1 Pola1 Mmp16
Ak3 Rnf157 Pcdhb12 Pacrgl Arhgap5 Plekhh2 Arhgap27 Plxna4 Ush2a Fam120c Spred2 Prr11 Zbtb41 Tmem170b Il6ra Usf3 Bbs5 Krtap5-2 Perp Knstrn Etnk1 Tor1aip2 Mkln1 Ankrd23 DAZ2
Ncam1 Bnip3l Zfp655 Zranb2 Acvr2a Bdnf Clip3 Sun1 Igf1 Rb1cc1 Prr14l Hdhd2 Tspan14 Wdr1 Tpbg Shpk Cnot4 Gdap1 Phyhipl C15ORF38-AP3S2 DAZ1 Tmem245 Dcaf8 Srgap1 Zfyve26
Cops2 Pip4k2a Rbpms2 Clstn2 Tspan3 Ice2 Ereg Nufip2 Jmy Fhdc1 Lamp2 Rabl3 Pak6 Echdc1 Scn4b Pld1 Hemk1 Pdk3 Dusp16 Mpzl1 Kif11 Ninl Cdh9 Ppp1r16b Pi4kb
Sptssb Cep120 Mob4 Igdcc3 Tbl1x Adam22 Atp2b1 Best2 Ybx1 B3glct Hdac8 Wnk3 Sos1 Sntn Mkx Map3k2 Fgd6 Slc37a3 SLC22A9 Herpud2 Eya4 Bcl6b Wipf3 Fank1 Slc25a35
Zbtb21 Zfp36 Sell Chadl Scn2b Srpk1 Lsamp Npy2r Kcnj14 Arl6ip6 Lgals8 Csnk1g3 Kras Phgdh Fam107b Capn15 Zfp318 Sike1 Serbp1 Rap2c Qki Appl1 Psma5 Ube2q2 Or51e1
Oit3 Tent5a C16ORF54 Sptb Dcaf5 Gfpt1 Ptgfr Dcx Usp12 Gpr137c Cpeb3 Rbms3 Tmem100 Rps6ka6 Slc5a3 Jazf1 Ppfia2 Aldob Arhgef6 Fmnl2 Dgkg Apbb2 Zc3h6 Atp6v1a Wac
Rnmt Adgrg6 Bche Rasgrp1 Cast Clba1 Rrp15 Itih5 Lmln Hcfc2 Angel2 Syt10 Tmem263 Ksr2 Edn2 Nptx1 Dsg1a Sh3bp2 Atp10d Sh2b3 Prom1 Atrnl1 Gria1 Golt1b Fcgbp
Trim58 Tfec Stmnd1 Slc48a1 Gspt1 Cacnb4 Rubcn Arid3b Cybb Cimap2 Usp9x Ppfia1 Slc2a1 Jph4 Asap3 Lamtor1 Pcsk7 Bnip3 Gatad2b Artn Rxfp2 Hif1an Fgf14 Pde6h TMEM189-UBE2V1
Atp13a4 Tfdp2 ZNF189 Mapk1ip1l Foxn3 Herc3 Shisa9 Zfp1 Adamts5 Mrps33 Bend4 Celf4 Pecam1 Pls1 Pcyt1b F9 Pard3b Rnf152 Cxcr2 Akap12 Mllt3 H3f3a Romo1 Rfx5 Entpd7
Slc25a24 Dnajb11 Sfmbt2 Dhx29 Tram2 Cdk19 Clhc1 Hsdl1 Zbtb38 Obscn Dnm1 Stxbp5 Adra1a C8ORF46 Ipmk Maml3 Serpinb13 Rlim Chd9 Cul5 Nap1l2 Pdia5 B3galnt2 Mtf2 Gabrb3
Agrn Syncrip Zscan29 Fbxl7 Tacr1 Pgp Dnajc27 Aff1 Nit1 Plxna2 Ntrk2 Nucb1 Il2rb Kcna3 Prkaa2 Prkcb Negr1 Mettl8 Hypk Tmod2 Nabp1 Eea1 AW554918 Acvr1c Zfp784
B3gnt2 Fyb1 Klhl14 Bnip2 Hectd1 Isg15 Phf21a Wdr48 Coa5 Reep1 Cux1 Arid5b Cntnap2 Crisp1 Ubfd1 Fzd3 Fyttd1 Cped1 Oxr1 Pcsk2 Usp25 Atp13a3 Fut4 Trat1 Slc25a20
Crkl Map3k1 Tdrd6 Pcgf3 Pgm3 Ctif Cald1 C15ORF54 Gpr155 Serf2 Ammecr1l Foxo1 Phc2 Gabra2 Bcan Sort1 Gnb3 Emsy Urb1 Bhlhb9 Slc26a1 Thrb Acer3 Ap3s2 Hacd1
Rbm24 Foxg1 Kcnj6 Abcb5 Mgst3 Adgrg1 Gnao1 Mgat4a Dazl Cbr4 C7ORF71 Adam12 Prrx1 Disc1 Rbm7 Fstl5 Plk4 Dclk1 Grik3 Syt9 Arpc3 Impg2 Cfap65 Pde3b Slc26a3
Phf20l1 Atad2 Tcea1 Carf Bmp6 Mageb18 Slc12a1 TMEM155 Rgs4 Med8 Ocln Larp4b Pbx2 Nanos1 Cdv3 C2ORF68 Insm2 Flt1 Sec62 Mtdh Scrn1 Tmem250 Ccn1 Mavs Fndc3b
Ptp4a2 Gabrr1 Itga2b Shprh Dio2 Ccdc71l Nckipsd Slc25a27 Ppp1r3f Srrm4 Ank3 Rps24 Ppp1r3c Pcdh20 Dip2b Wasl Slamf6 Cycs Calcr Hs6st1 Prima1 Pcsk9 Gga1 Pdpk1 Pten
Lpar1 Tmed10 Prrc1 Lysmd1 Zfp30 Trhde Osbpl11 Slc30a8 KRTAP4-5 Rab30 Rtf1 Zfp280d Ccng2 C5ORF63 Myo5a Ppp2r2a Sema4f Uck2 Otud4 Pi4k2a Svep1 Tmem255a Tbx18 Tmem65 Hs6st2
Plekha6 Zhx3 Bcl2l2 C11ORF57 Ptpre Prnd Bcap29 Sgo1 Samd5 Eif4h Rbm22 Lifr Apobec4 Plag1 Strn3 Dsc2 Lrrc17 Slc7a11 Ppp1r14c Slc9a6 Aff4 Greb1 Rnf24 Cdr2 Mid2
Wnt3a Lrrc57 Stambpl1 Zfp592 Sco2 Cpd Kdm1b Arhgef38 Magi3 Asic1 Il3 Tyw5 CXORF36 E2f8 Prg4 Fam219a Tmem121b Stxbp5l Cdh1 Tardbp Tank Zfp661 Cby3 Tmtc1 Ankrd40
Galnt7 Psme4 Per2 Zbtb7c Nsd2 Tbkbp1 Cdk12 Rora Epha4 Peli2 Dok6 DCAF16 Nrk Lrrc58 Dynlt3 Mylk4 Naa30 Zc3hav1 Ctc1 Zfp629 Htra2 Pura Pfkfb2 Trim23 Golga3
Pnpt1 Slc17a8 Tm7sf3 Tspan12 Jrk Flrt2 Osbpl9 Scml1 Rab11fip2 Usp42 Meox2 Htr2c Dnmt3b Reln Rpl7a Neto1 Cnst Dstn Cth Enah Lclat1 Ccnyl1 Ccnb1 Psmg2 Asphd2
Cx3cr1 Lcorl Sptbn1 Cep63 Prkci Arap2 Unc5d Gemin5 Grm1 Lpp Swt1 Pdpr Cbs Fpgt Unc80 Esrrg Ikzf1 Cbl Gstcd Slc16a14 Dagla Cmtm4 Rsad2 Helz Msl2
Necab1 Cadm2 Bcl11a Elk4 Slc17a6 Dnajb3 Prmt5 Ghsr Midn Tmed5 Prdm10 Cyth3 Zfhx3 Ppp2r5d Megf9 Igsf11 Itga9 Sarm1 Abt1 Pakap Rtn4rl1 Agpat5 Pappa St6galnac3 Man2a2
Frem1 Tada2b Eif2ak1 Sc5d Npy1r Zfp24 Kat6b Trpm3 Zbtb44 Ebf3 KIAA0754 Epb41l4b Klf3 Sgpp1 Fam221a KIAA1217 Cdkn2b Gm39501 Fbxo45 Afap1l2 Psd3 Mllt1 Stk38l Enpp5 Cep135
Snx1 Abca12 Kcmf1 Dcbld2 Zfand1 Spry3 Myb Nckap1 Tlr4 Gca Vps37a Got2
